Organism: Homo sapiens
Source: Probes & Drugs

Targets (17):
- ALDH1A1 (aldehyde dehydrogenase 1 family member A1): biochemical pActivity 6.1
- APEX1 (apurinic/apyrimidinic endodeoxyribonuclease 1): biochemical pActivity 5.3
- BLM (BLM RecQ like helicase): biochemical pActivity 4.9
- CSF1R (colony stimulating factor 1 receptor): biochemical pActivity 5.52
- EGFR (epidermal growth factor receptor): biochemical pActivity 5.85
- FBXO3 (F-box protein 3): biochemical pActivity 4.8
- FTL (ferritin light chain): biochemical pActivity 4.95
- HPGD (15-hydroxyprostaglandin dehydrogenase): biochemical pActivity 4.55
- KDM4E (lysine demethylase 4E): biochemical pActivity 5.05
- KMT2A (lysine methyltransferase 2A): biochemical pActivity 4.8
- MAPT (microtubule associated protein tau): biochemical pActivity 5.4
- MEN1 (menin 1): biochemical pActivity 4.8
- NPSR1 (neuropeptide S receptor 1): biochemical pActivity 5.0
- PMP22 (peripheral myelin protein 22): biochemical pActivity 4.17
- POLB (DNA polymerase beta): biochemical pActivity 5.55
- RECQL (RecQ like helicase): biochemical pActivity 5.55
- TDP1 (tyrosyl-DNA phosphodiesterase 1): biochemical pActivity 6.05

Compound: TYRPHOSTIN A47
